Organism: Saccharomyces cerevisiae S288C
Source: Gene Ontology annotations
Aspect: biological process
Evidence codes: IBA biological aspect of ancestor; IEA electronic annotation; IGI genetic interaction; IMP mutant phenotype

Genes annotated directly (7):
- WHI3 (mRNA-binding protein WHI3): involved in, IMP (has input CLN3) PMID:24386402; IEA
- HEL2 (E3 ubiquitin-protein ligase HEL2): involved in, IMP PMID:31532761
- WHI4 (Whi4p): involved in, IGI with WHI3 (has input CLN3) PMID:24386402; IEA
- DEF1 (DNA damage-responsive RNA polymerase-degradation factor DEF1): acts upstream of or within, IMP PMID:41354338
- XRN1 (chromatin-binding exonuclease XRN1): involved in, IMP PMID:24567736
- ASC1 (40S ribosomal protein RACK1 ASC1): involved in, IMP PMID:31532761
- PHO92 (mRNA-binding phosphate metabolism regulator): involved in, IBA

Further genes annotated to more specific terms (48):
- RRP46 (exosome non-catalytic core subunit RRP46)
- DHH1 (DExD/H-box ATP-dependent RNA helicase DHH1)
- LSM7 (Sm-like protein LSM7)
- EDC1 (Edc1p)
- POP2 (CCR4-NOT core DEDD family RNase subunit POP2)
- NGL2 (RNA exonuclease)
- RRP43 (exosome non-catalytic core subunit RRP43)
- EAP1 (Eap1p)
- NOT5 (CCR4-NOT core subunit NOT5)
- RPB4 (DNA-directed RNA polymerase II subunit RPB4)
- RPB7 (DNA-directed RNA polymerase II subunit RPB7)
- TPA1 (oxidative DNA demethylase)
- CAF130 (CCR4-NOT core subunit CAF130)
- PUF3 (mRNA-binding protein PUF3)
- PAT1 (deadenylation-dependent mRNA-decapping factor PAT1)
- DCP2 (decapping enzyme complex catalytic subunit)
- LSM6 (U4/U6-U5 snRNP complex subunit LSM6)
- NGL1 (RNA exonuclease)
- PAN3 (PAN-complex poly(A)-binding subunit PAN3)
- SUP35 (translation termination factor GTPase eRF3)
- LSM3 (U4/U6-U5 snRNP complex subunit LSM3)
- LSM5 (RNA-binding protein LSM5)
- CDC39 (CCR4-NOT core subunit CDC39)
- NGR1 (Ngr1p)
- MTR4 (ATP-dependent RNA helicase MTR4)
- TRF5 (non-canonical poly(A) polymerase TRF5)
- LSM2 (Sm-like protein LSM2)
- DCS1
- NGL3 (3'-5' poly(A) RNA exonuclease)
- DCS2
- DBP2 (DEAD-box ATP-dependent RNA helicase DBP2)
- NOT3 (CCR4-NOT core subunit NOT3)
- LSM1 (Lsm1p)
- PAP2 (non-canonical poly(A) polymerase PAP2)
- MOT2 (CCR4-NOT core ubiquitin-protein ligase subunit MOT2)
- CAF40 (CCR4-NOT core subunit CAF40)
- CCR4 (CCR4-NOT core exoribonuclease subunit CCR4)
- JSN1 (Jsn1p)
- DCP1 (Dcp1p)
- VTS1 (Vts1p)
- PAN2 (poly(A)-specific ribonuclease)
- PUF2 (Puf2p)
- RRP6 (exosome nuclease subunit RRP6)
- LSM4 (U6 snRNA complex subunit LSM4)
- MRN1 (Mrn1p)
- EDC2 (Edc2p)
- CDC36 (CCR4-NOT core subunit CDC36)
- PUF4 (Puf4p)

GO term: mRNA destabilization
Any process that decreases the stability of an mRNA molecule, making it more vulnerable to degradative processes. Messenger RNA is the intermediate molecule between DNA and protein. It includes UTR and coding sequences. It does not contain introns.
Identifier: GO:0061157
Parent terms: is a negative regulation of gene expression; is a regulation of mRNA stability; is a RNA destabilization; is a positive regulation of mRNA catabolic process
Child terms with annotated genes: nuclear-transcribed mRNA catabolic process, deadenylation-dependent decay (39); 3'-UTR-mediated mRNA destabilization (2); polyadenylation-dependent mRNA catabolic process (7)
